# abnormal fat pad morphology

Organism: Mus musculus (genes given as human orthologs)
Source: Harmonizome dataset MPO Gene-Phenotype Associations
Set type: phenotype
Association: gene-phenotype associations from phenotyping studies of knockout mice
Measurement: association by various assays depending on phenotype

any structural anomaly of the encapsulated adipose tissue (Mammalian Phenotype Ontology, MP_0005334)

Genes (209):
ACE ACOT13 ACTB ADIPOQ ADIPOR2 ADRB2 ADRB3 ADRM1 AGPAT2 AGR2 AGT AGTR2 ALOX5 ANGPTL3 ANXA1 APOE AQP7 ARRDC3 ASIP ATF4 ATXN2 BAG3 BBS1 BBS12 BBS2
BCAT2 BMAL1 BRD2 BRS3 BSCL2 BUB1B C3AR1 CAV1 CBL CCL13 CD36 CDKAL1 CDKN1A CDKN1B CEACAM1 CEBPA CEBPB CEBPD CHRM3 CIDEB CIDEC CLCN3 CRBN CSF2 CSPG4
CYP19A1 DHCR24 DLK1 DNM3OS DOK1 DRD2 DUSP1 EDAR EIF3M EIF4EBP1 EIF4H ESR1 ESRRA FABP2 FFAR3 FGF10 FGF21 FOXP2 FSHR FSTL3 FTO G0S2 GCGR GDF15 GFRA2
GHR GNAS GNG3 GPAM GPD2 GPR12 HDC HIF1AN HRC HSD11B1 HTR2C ID2 IL18 IL1R1 INSIG1 JUND KCNJ11 KDM3A KLF3 KMT2B LACTB2 LDLR LEP LEPR LGALS12
LGR4 LHCGR LIPA LIPE LPIN1 LPL MAP3K14 MAPK8 MBD5 MECP2 MLXIPL MMP19 MPG MSTN NBEA NCOA3 NCOR1 NCOR2 NOS3 NPC1 NPR3 NPY NPY1R NPY2R NPY4R
NPY5R NPY6RP NR1H4 NR2C2 NTRK2 OCA2 OMA1 OPA3 OSMR PCK1 PCSK1 PDE10A PDE3B PGF PHF2 PIK3R1 PITPNA PLA2G1B PLIN1 PLIN2 PLSCR1 PLSCR3 PLVAP PNPLA2 PNRC2
POMC PPARA PPARD PPARG PPARGC1B PPP1R3A PRCP PRKAB1 PRLR PROX1 PSIP1 PTGS2 PTPN1 PTTG1 PYY RAI1 RAPGEF3 RBL1 RCAN2 RDH16 RLN3 RMI1 SAMD4A SAT1 SELENOM
SERPINA12 SERPINE1 SERTAD2 SGMS2 SIK3 SIRT1 SIRT7 SLC27A5 SLC2A4 SLC30A5 SLC5A10 SOCS2 SRA1 STAT5A STAT5B TBC1D4 TERF2IP TGFBR2 THRA TLR2 TLR4 TLR5 TNF TNKS TRIB1
TRPV1 TSN TWIST2 UCP3 UNC5C VGF VLDLR WRN ZEB1

Link: http://www.informatics.jax.org/searches/Phat.cgi?id=MP:0005334
